# Nucleotide-binding domain, leucine rich repeat containing receptor (NLR) signaling pathways

Organism: Homo sapiens
Source: Harmonizome dataset Reactome Pathways
Set type: pathway
Association: protein-pathway associations from curated pathways
Measurement: association by literature curation

Genes (47):
NOD1, CARD9, APP, SUGT1, MAPK13, NOD2, TRAF6, CASP1, IKBKB, CASP9, IRAK2, BIRC2, MAPK11, BIRC3, ITCH, MEFV, NLRC4, IRAK1, IKBKG, CASP4, AIM2, CASP2, RIPK2, PSTPIP1, UBE2N,
P2RX7, TAB3, TXN, MAPK14, TAB2, MAP2K6, NLRP3, NLRP1, CASP8, UBE2V1, PANX1, HSP90AB1, TXNIP, BCL2, MAP3K7, CHUK, MAPK12, CYLD, TNFAIP3, BCL2L1, TAB1, PYCARD

Link: http://www.reactome.org/PathwayBrowser/#/R-HSA-168643
